Pathway: fatty acid β-oxidation II (core pathway)
Species: Mus musculus
Database: MouseCyc, ConsensusPathDB

Genes (18):
Acaa1a Acaa2 Acsbg1 Acsbg2 Acsl3 Acsl4 Acsl5 Acsl6 Acsm1 Ehhadh Hadh Hadha Hadhb Hsd17b10 Hsd17b4 Slc27a2 Slc27a5 Slc27a6
